Organism: Homo sapiens
Source: Enrichr library Rare Diseases AutoRIF ARCHS4 Predictions
Set type: genes associated with a disease
Resource: https://amp.pharm.mssm.edu/geneshot/

Genes (200):
A1BG, A1CF, AADAC, ABCB11, ABCB4, ABCC6, ABCG5, ABCG8, ACOT12, ACOX2, ACSM2A, ACSM2B, ACSM5, ADH1A, ADH1B, ADH1C, ADH4, ADH6, AFM, AGT, AGXT, AGXT2, AKR1C4, ALB, ALDH4A1,
AMBP, AMDHD1, ANG, ANGPTL3, AOX1, APCS, APOA2, APOA5, APOC1, APOC2, APOC3, APOC4-APOC2, APOF, APOH, ARG1, ASGR1, ASGR2, BAAT, BHMT, BHMT2, C2, C3, C3P1, C4A, C4B,
C4BPA, C5, C6, C8A, C8B, C9, CES1, CFB, CFH, CFHR1, CFHR2, CFHR3, CFHR4, CFHR5, CFI, CPB2, CPN1, CPN2, CYP2A6, CYP2B6, CYP2C18, CYP2C19, CYP2C8, CYP2C9, CYP2D6,
CYP2E1, CYP4A11, CYP4A22, CYP4F2, CYP4F3, CYP8B1, DMGDH, DPYS, EHHADH, EPHX1, F11, F12, F13B, F2, F5, F7, F9, FCN2, FGA, FGB, FGG, FGL1, FMO3, FMO5, FTCD,
G6PC1, GBP7, GCKR, GJB1, GLYAT, GLYATL1, GLYCTK, GNMT, GYS2, HABP2, HAO1, HAO2, HGD, HGFAC, HMGCS2, HP, HPD, HPN, HPR, HPX, HRG, HSD17B6, HYAL1, INHBC, ITIH1,
ITIH2, ITIH3, ITIH4, KLKB1, KNG1, LPA, LRG1, MASP2, MAT1A, MBL2, MLXIPL, MST1, MST1P2, MTND4P20, NAT2, NR1I2, OIT3, ORM1, ORM2, OTC, PAH, PCSK6, PGLYRP2, PIPOX, PLA2G12B,
PLG, PLGLB2, PON1, PROC, PRODH2, RBP4, RBP5, RGN, RP11-35N6.6, RP4-608O15.3, RP5-966M1.6, SAA4, SARDH, SDS, SEC16B, SERPINA1, SERPINA10, SERPINA11, SERPINA4, SERPINA7, SERPINC1, SERPIND1, SERPINF2, SHMT1, SLC10A1,
SLC22A1, SLC22A10, SLC22A7, SLC25A47, SLC27A2, SLC28A1, SLC2A2, SLC38A3, SLCO1B1, SULT2A1, TAT, TDO2, TF, TFR2, TMPRSS6, UGT1A1, UGT1A3, UGT1A4, UGT1A9, UGT2B10, UGT2B15, UGT2B4, UGT2B7, UROC1, VTN

Gene list: Dysfibrinogenemia
